Organism: Mus musculus
Source: miEAA, miRWalk GO mature

microRNAs (5):
mmu-miR-26a-5p, mmu-miR-124-3p, mmu-miR-136-5p, mmu-miR-541-5p, mmu-miR-15a-5p

microRNA set: GO0022617 extracellular matrix disassembly
